# RBMX (RNA binding motif protein X-linked)

Organism: Homo sapiens
Source: ChIP-Atlas target genes
Method: ChIP-seq peaks within 1 kb of the transcription start site, averaged over public experiments; at most 1,000 genes are listed

Genes ranked by mean peak score (1000):
BCAS3, BRIP1, FAM168A, CORO1C, ENSA, VPS50, HEPACAM2, KLHL26, PITRM1, FAM86B1, NT5C3A, CIC, SERPINI1, PDCD10, TRIM37, MYL12A, RRM2B, TUBD1, RPS6KB1, ZRANB3, R3HDM1, ABCB8, SPATC1L, FARP2, PPP2R5C,
POMT2, GSTZ1, TSEN34, MBOAT7, ZNF217, GPHN, SETD5, TSGA10, TMEM87B, C2orf15, SEH1L, SPAG7, PARD6B, USP32, PPM1D, SLC25A32, DCAF13, TMED1, ZBTB37, PACS2, BRF1, HBP1, ITSN1, CRYZL1, SF1,
PDCL3, GSK3B, DCLRE1B, AP4B1, LIN52, ALDH6A1, TMEM53, FBXL13, ARMH1, ARMC10, NUDCD1, PPAT, PAICS, EEF2KMT, TUFT1, ATF7-NPFF, ATF7, RALY, SPPL2A, PDE4DIP, HTT, MAP3K3, TECPR1, PABPC1, PNPLA8,
FIS1, SRGAP2, RUMY1, CSDE1, WDR89, HNRNPL, PPM1B, DENND2C, AP2A1, RINT1, ALMS1, IQUB, SLC35A5, RUMY3, ATG3, FAM185A, OGG1, APPBP2, KAT6B, VMAC, TMEM80, RNF13, NDUFA11, DEAF1, C16orf46,
TPT1, TMEM191C, TBC1D10B, MYL11, MZF1, TOMM40, TSACC, CCT3, MAPK7, B9D1, FAM86B2, TMEM170A, MTMR4, DDX59, ZBTB3, RPS6KA5, EVI5L, ESR2, DGLUCY, KLHL12, CCDC9, RBIS, ANKHD1-EIF4EBP3, ANKHD1, SRGAP2B,
RUMY4, SIN3A, BRMS1L, BBS9, TMEM65, TRIQK, EBAG9, ZFP1, TPR, ODR4, UPK3BL1, ANKRD36, UCP2, SWSAP1, KMT2E, IMPA2, CENPN, SYT1, SKA2, PRR11, VAPA, G3BP1, CCDC59, ZDHHC5, CROT,
TCAF2, NTAQ1, HSPH1, CACYBP, ASH1L, GNB2, ZNF565, ZNF146, CDON, ASNS, KCTD9, FLYWCH2, CDCA2, SCAF11, TOR1AIP1, HSPA9, HNRNPA0, EEA1, TRMT1L, SWT1, PRMT2, LYRM1, DCUN1D3, SRCAP, LOC730183,
EED, UBE2D3, SLX1B, SLX1A, BOLA2B, BOLA2, RELL1, MRPS18B, RIC8B, RABEP2, DNM1L, LEO1, RPP40, FBXO33, BOLA2-SMG1P6, EIF2S1, ATP6V1D, L3HYPDH, JKAMP, LMBR1, BRPF1, EOLA1, CELSR3, RBM15, KDM8,
HDGFL2, TMOD2, SP1, PRPF40A, MED11, LYSMD2, HSPA2, ARL6IP6, AASDH, THAP5, DNAJB9, BAZ1B, VPS35, SOD2, HNRNPA1, CBX5, ACAT2, UQCRC2, PRKCI, OGDH, HNRNPA2B1, DAAM1, CBX3, PGAP2, MYNN,
PRKRIP1, DDX42, CCDC47, MAPK1IP1L, INTS7, FNTB, DTL, ZNF687, RNF5, FBXO5, AGPAT1, SUCO, FBRS, TMTC3, MLEC, CEP290, PTPN2, UBR2, IDI1, ALDH16A1, YWHAG, USP35, KCTD21, GET3, TMEM141,
PCNX4, MEX3C, BANP, NAMPT, LAPTM4A, EIF5A, CEP97, CCDC112, SLC27A1, CETN3, TFB2M, MTIF3, CNST, CNOT4, GATAD2A, FAM227B, DTWD1, CHD1, ARL6IP1, ZBTB2, PCCB, IFRD1, NMT1, EMC2, DCAKD,
COQ7, SEC11A, PIN1, WASF3, PPP3CA, KDM3A, IMMT, GNPNAT1, ALKBH5, STXBP3, MVK, EIF2AK3, BCL2L1, AMMECR1L, UTP18, OPA3, MBTD1, AFG3L2, RBX1, MSL2, DMXL2, ITFG2, ZSCAN25, ZNF444, UBP1,
THOC3, SQLE, KANSL1, CBLB, BDH1, BARD1, TMEM91, B9D2, CCDC146, TMEM131, DLD, ZGRF1, STT3B, SF3B6, LIMS1, LARP7, FAM228B, CRY1, TXNL4B, JUP, DHX38, SIRT5, SEC23B, GRSF1, TRIM59,
THAP9, SEC31A, PSMD5, ASCC1, ANAPC16, SHOC2, LRCH4, FBXO24, DTD2, CEP128, BBIP1, USP15, UPF2, THG1L, HIPK1, CBLL1, WBP4, SLC25A19, ELF1, UGDH, TTF2, TDG, LINS1, KPNB1, ATP5MC2,
ASB7, ZNF253, XPO1, TMEM138, RPS19, CYB561A3, LRATD2, ZKSCAN5, SARS2, RAB33B, PGBD2, PCF11, MRPS12, RMDN1, PPP2CA, PDE8A, CCPG1, PIERCE2, YEATS4, NAA35, ZNF254, NBPF1, LONP1, ATOSA, CATSPERD,
ARNT, GMNN, CPEB4, ARID4A, USP16, ELP6, ACSS2, ACAP2, SERBP1, TMEM126B, MLH1, ICE1, EPM2AIP1, DLG2, NRDE2, ALAD, ACBD6, NRL, DCAF11, CREBRF, CPNE3, RAB4B, CAND1, OARD1, NFYA,
ZNF654, ZNF425, ZNF398, UBAP2, CGGBP1, TRIB1, FAM133B, ELL, CEP192, AFF4, TRIM13, SIKE1, MPHOSPH10, MCEE, GTF2A1, SRP54, PSMG1, VPS4B, TOMM70, TMOD3, PRKAR1A, LNP1, CYP20A1, SLC12A9, RPL7,
RDH10, DNAJC9, NUBP1, HNRNPC, CANX, ZNF248, RNF103-CHMP3, RMND5A, RBMXL1, KYAT3, DECR1, CLPB, WASHC4, LAMP2, SMDT1, RALBP1, PSMD10, PIK3R3, ESD, ELAPOR2, DIABLO, ATG4A, EXD2, CCDC77, BRIX1,
RALGAPA1, OXSR1, USP8, RAB11A, PRKRA, PJVK, FAM151B, CHCHD5, TRMO, TRIM45, TMEM18, TARS3, SLF2, RNFT1, PUS7, KHSRP, ITGB1BP1, CPSF3, CCDC138, SAMTOR, ATP8B3, ABHD2, TMEM192, TEF, ZCCHC7,
CNOT8, TMEM260, RIDA, POP1, ZSCAN2, ZNRF2, TMEM184C, SETD9, PRKG2, OIP5, NUSAP1, NOP16, HIGD2A, PFDN4, DERL1, YPEL1, SEC61A2, SCYL2, HDAC4, DEPDC4, CDIPT, C16orf95, ZDHHC17, TRPM7, TRIM23,
TRAPPC13, TNRC6B, TMEM209, SHLD3, RGS9BP, MIS18BP1, CEP41, ANKRD27, ZMAT5, UQCR10, TOM1, SEPTIN2, PKNOX1, HDLBP, DNAAF3, VPS26C, REPS2, PKD1, HACL1, GTPBP10, FAM161B, COQ6, CISD2, BZW2, BTD,
ANKMY2, ZNF761, TERF2IP, SPECC1L, RPL36AL, NUDT15, MPND, MGAT2, LRPPRC, KARS1, EXOC4, DSTYK, ZNF56P, RELCH, PIGN, PAPOLA, WWOX, USP42, TSG101, PPP2R5A, PLEKHO2, PALS1, FAM162A, ZHX1-C8orf76, ZHX1,
TPD52, SMC3, MTMR6, MLF2, IMPA1, HSPE1-MOB4, HSPE1, HSPD1, GCA, CSNK1G1, ZSCAN22, WARS2, TMA16, RBBP5, POLB, ERCC6, DELE1, C10orf143, ZNF706, UNK, TEX14, SPATA2L, RAD51C, L2HGDH, KDSR,
HNRNPD, EFR3B, DNAJC27, DMAC2L, ARHGEF38, AKAP8, ZNFX1, ZNF718, WDR91, VAMP1, RUVBL2, PLEKHF2, NDRG1, HMGN1, GYS1, YJU2, TTLL5, TCAF1, SHC1, SHBG, RAD52, PARP2, NUFIP2, FXR2, ERG28,
EIF3C, CKS1B, ZNF891, ZNF10, TDRKH, TBC1D31, PDCD6IP, NQO1, NCOA4, MPC2, KMT5C, GOPC, FRAT2, DDX19B, DCAF6, COP1, CHMP3, CA5B, AARS1, ZNF749, TSNAXIP1, SND1, RANBP10, MEST, KBTBD7,
GOLGB1, ARMC5, ANKRD36C, SEC14L5, GSE1, FMC1-LUC7L2, FMC1, DTWD2, CDK8, AMER1, ZNF682, ZBTB35, ZFAND3, SCAMP1, KGD4, MORN2, LMLN, DRC9, DHX57, BCAS1, ZNF790, ZNF345, WDR47, GEMIN2, DCTN4,
DCAF7, BPHL, AGFG2, SNAPC1, PPRC1, PPOX, PDCD6, PCTP, LYPLAL1, DNAJC5, CNOT11, CDK19, CCDC175, AMD1, TOP1, SMARCA5, RAB28, NCOA2, GOLIM4, DIMT1, ARHGAP19, ZNF680, TMEM106B, TMBIM6, RABL3,
RABIF, MRPL54, MON1B, GTF2E1, APBA3, WDR62, THAP8, SDR39U1, NOTCH2NLC, MSMO1, KPNA3, DMRT2, B3GALNT2, ARRDC4, ANKRD46, ZNF714, ZNF260, VPS35L, THEM4, SPAG5, SENP8, RHEBL1, QTRT2, PES1, MYO9A,
MRS2, FAM156A, DCUN1D4, CCDC191, ABL1, ZNF66, ZNF141, USP53, UCHL3, FAABTP, SEM1, RBBP6, RAB5B, PPP2R1A, PDE6D, MAP4, INO80D, DNAJA3, COPS7B, COMMD6, ASAH1, WDFY2, SLC2A8, QRICH1, NUTM2E,
MYPOP, MRPL48, MOSPD3, GGPS1, COX18, CNOT3, ATXN7, ARID4B, ANKRD13A, ZNF737, VPS13B, RSRC1, PLK3, MAP9, ZNF8, U2AF2, SS18, SRGAP2C, NUCKS1, MICU2, IFT52, FBXO16, RUMY2, CD55, ZBTB26,
TMEM38A, SMIM7, PSMD4, POP7, GGN, CHD8, CFAP418, ACP6, ZNF595, ZNF337, ZNF140, TOR3A, SYPL1, SEC14L1, RRAS, OSBP, NUDCD2, MIB1, HMMR, DPP8, CCDC150, USP22, SYNCRIP, SKIDA1, PIMREG,
PCLO, LRP11, GRHL2, GCDH, CYTH2, ADNP2, ZUP1, ZNF48, TTC9C, SEC11C, NOL8, N4BP2L2, METTL14, HNRNPUL2, GPHRB, CENPP, CACNA2D1, TSTD3P, TMBIM4, TENT4A, TCAIM, SNRPD3, RABGAP1, LOC100287896, LIPT2,
IFT27, GUCD1, GPBP1L1, DMXL1, CLDN3, BICD2, UBE3C, TCF25, SPTBN4, SCLT1, PRR3, PDCD2, PAX9, ORC2, NUDT4B, NCEH1, KCTD7, HYKK, GNL1, DHRS13, C4orf33, BLVRB, ZNF138, SRSF2, SMC2,
RPL39L, MFSD11, LGALS1, HLTF, CYRIB, ZNF277, TADA3, SPTLC2, SLC24A1, PLD1, PIGU, OXNAD1, KBTBD3, INTS14, DPH3, DOCK4, AZIN1, ARPC4-TTLL3, ARPC4, AASDHPPT, TTC32, TIAL1, TBCK, STARD13, RALGAPA2,
RAB30, NUP62, MRPS28, IL4I1, GDF5, FBXO27, CRNKL1, COQ10B, CFAP61, CEP250, ATF5, AIMP1, RMI1, PLIN3, PIF1, HNRNPK, HDAC2, GRK6, CLTC, ZNF436, TOGARAM1, SVIP, NR2C2, MRPL42, MFSD8,
MAOA, KLHL28, INVS, ERP44, CZIB, CYP51A1, C18orf32, ABHD18, UNC13B, TMEM144, SMARCAL1, RBM27, PPP5D1P, PIP4P1, NAP1L1, MRPL1, GLRX5, CALM3, MTRFR, ATF2, WDR5B, UROS, SKA3, SETMAR, MZT2A,
MRPL57, FRMD5, BCCIP, ABCD3, XRCC6, UBFD1, RHBDD3, POLR3B, PCOTH, PARPBP, OSGIN2, NUP37, NUDT7, NAGK, MIPEP, FNIP1, EWSR1, EIF4G2, EARS2, DESI1, CARM1, AP1AR, ZNF497, XRCC2, TMEM168,
STAM2, SNX17, SMARCC1, RPL21, RBM42, PIK3C2A, NEK11, MGAT1, KIF20A, HSPA8, HACD3, ELAC2, EIF2B4, CLDN12, CDC14A, BZW1, BRD8, BDP1, ASTE1, AMACR, ZNF860, SPTSSB, SNX15, RNF121, PPP2R3A,
PMS2, OSBPL10, MSTO1, LOC100133315, CXorf58, AIMP2, TP53I3, TMEM39B, RTN3, MIER1, MEAK7, KRAS, JARID2, FUT1, DNAI4, CHD3, BCKDHB, ZFC3H1, THAP2, SZRD1, RUSC1, RSPH3, POC5, PMVK, LSR,
ZNF621, TIAM1, TEDC1, STPG2, PSMA5, PDK1, NPAT, MTERF2, LOC150051, FBXL19, EIF2B2, ATM, ZNF33A, TRDMT1, TNK2, RNF139, RAP2A, PRMT6, POTEE, PBLD, PABPN1, NDEL1, MAN2C1, MAD2L1, MATCAP2
